Organism: Homo sapiens
Source: Enrichr library PFOCR Pathways 2023
Set type: genes read from a pathway figure of a published paper
Resource: https://pfocr.wikipathways.org/

Genes (9):
ABCA1, MTOR, CD4, ACAT1, BTN3A1, CD36, KLHL27, MYC, FAS

Set: PMC5717006 F2
Study: PMC5717006
